Organism: Homo sapiens
Source: Enrichr library ARCHS4 TFs Coexp
Set type: genes whose expression correlates most with the named gene across public RNA-seq samples
Resource: http://amp.pharm.mssm.edu/archs4

Genes (299):
IL4R BTN3A3 ARRB2 STK10 JAK1 IRF2 FAM120A PPP1R16B CD48 PBX2 NLRC5 MPEG1 RELT TPT1 MEF2D TGFB1 ISY1-RAB43 RUNX3 AKAP17A GBP2 FBRS PTPN6 JOSD1 PIK3R5 GMIP
TRAF1 KHNYN EML3 PI4K2B EFHD2 VHL PTPRC RIPK1 SMAP2 IQGAP1 AHNAK MOGS LYN DBNL SMCR8 CTSS CAB39 CHMP4B CD86 FOSL2 SH3KBP1 PARVG KLF13 IGF2R MAPKAPK2
NCKAP1L LY75 PLCB2 RAPGEF1 CRYBG1 ARHGEF18 PATL1 ARHGAP45 GIMAP8 CAST MBNL1 HLA-B HLA-DPB1 ARHGDIA NBEAL2 STXBP2 SYNE3 FGR TCIRG1 IKZF1 PTPN1 TRAPPC10 HCK FMNL1 RFTN1
SYK HLA-DMB TRAF3 PRKCD BTK TLR4 ILRUN CDC42SE1 STK24 RPS6KA1 RAP1A TGFBR2 MINK1 SAMHD1 BAZ2A FGL2 SLC9A8 BTLA PARP4 ARHGAP30 TNFRSF14 RIC1 PPTC7 SLC15A3 UNC93B1
ERGIC1 GNAI2 RNF19B MAN2B1 ZFP91 BCL3 TMEM127 CTDP1 UBALD2 CYTIP HLA-DQB1 CD53 UBTF PIK3CD TYMP DOCK2 NFKB1 CMTR1 ARHGEF1 CHST11 NCF2 SUN2 IL17RA SH3BP1 RPS6KA4
XXBAC-BPG246D15.9 CYLD PIK3AP1 ITSN2 NOD2 TMC6 DOCK8 MYO1G ANXA6 SUPT6H LCP1 PTK2B LITAF CTSZ ARHGAP4 FER1L6 ARAP1 CARMIL2 RNPEPL1 CSK VASP GRK6 PLEKHO2 TEP1 ADCY7
STAT6 FURIN WAS UBE2Q1 NCF1C ATP2A3 FLII LAMP1 SZRD1 APOL6 STAT1 HIVEP2 HLA-DPA1 PARP12 SEPTIN9 STK4 ERAP1 DIAPH1 MYO1E ZDHHC5 MOB3A SYNGR2 EHBP1L1 TRIP12 ADPRH
ATXN7L3 PICALM MYO9B EHD1 HCLS1 CEBPB NADK CTDSP1 SH3BP5L INO80E CHST15 SP140 IL10RA ZZEF1 ANXA11 SAMD9 ANAPC2 LASP1 PPP1R12C LAPTM5 ADAR TRANK1 JADE2 WDR1 MVP
OAS2 FCGR2B ALOX5 TBC1D2B PPM1M OAS1 LCP2 GPSM3 TYK2 FKBP15 LRP10 UPF1 LNPEP ANKRD13A TNIP1 MLLT6 TLR2 MYH9 RASSF3 MCL1 OGFR CCDC69 FAM107B HLA-DRB3 TRIM25
RAB35 ZDHHC7 MKNK2 HLA-DRB1 PSD4 FAM53B SYVN1 HLA-E USF2 WIPF1 CARD11 APBB1IP PLEKHO1 IL13RA1 TNFRSF1B KCNQ1 PTPRJ CYTH1 RELB N4BP1 TFEB HLA-A KDM2A SBNO2 PPP1R9B
ZBTB7B PTP4A2 IRF5 DNM2 GRK2 PACS1 MARK2 AKNA APH1A PACSIN2 ETS1 ARHGEF2 LGALS9 KIAA0040 MGAT1 TGOLN2 PARP14 MAP3K3 NOP9 ARHGAP27 CAPNS1 TAP1 GNA13 CTSH MSN
CHD3 CCDC88B HNRNPUL2 ATP11B RASSF5 TICAM1 PPP1R18 GRB2 AGPAT3 TLN1 NR3C1 PLEKHA2 FNBP1 THEMIS2 TLR8 STX11 EVI2B IFI16 LILRB1 CYBB TTC7A PPP6R1 ITGB2 NFKB2

Set: MBD2 human tf ARCHS4 coexpression
